Disease: autosomal dominant distal hereditary motor neuronopathy 2
Species: Drosophila melanogaster
Database: Alliance of Genome Resources disease annotations
Description: An autosomal dominant distal hereditary motor neuronopathy that is characterized by onset of slowly progressive distal limb weakness and atrophy with onset between 15 to 25 years of age and that has material basis in heterozygous mutation in the gene encoding heat-shock 22-kD protein-8 (HSPB8) on chromosome 12q24.
Identifier: DOID:0111206
Synonyms: autosomal dominant adult spinal muscular atrophy IIA; Charcot-Marie-Tooth disease, spinal, IIA; DHMN2A; distal hereditary motor neuronopathy type 2; distal hereditary motor neuronopathy type 2A; distal hereditary motor neuronopathy, type IIA
Parent terms: is a Charcot-Marie-Tooth disease type 2; is a autosomal dominant distal hereditary motor neuronopathy
Evidence codes: IEA electronic annotation

Associated genes (2):
- l(2)efl (lethal (2) essential for life): implicated via orthology, IEA based on HSPB8 (Hsa)
- Hsp67Bc (Heat shock gene 67Bc): implicated, CEA (P{UASp-Hsp67Bc.R126E.Venus}unspecified) PMID:30032358
